Organism: Xenopus tropicalis
Source: Alliance of Genome Resources disease annotations
Evidence codes: IEA electronic annotation

Associated genes (2):
- mrps2 (mitochondrial ribosomal protein S2): implicated via orthology, IEA based on MRPS2 (Hsa)
- mrps2l (28S ribosomal protein S2, mitochondrial-like): implicated via orthology, IEA based on MRPS2 (Hsa)

Disease: combined oxidative phosphorylation deficiency 36
A combined oxidative phosphorylation deficiency that has material basis in homozygous or compound heterozygous mutation in the MRPS2 gene on chromosome 9q34.3.
Identifier: DOID:0111482
Synonyms: COXPD36; MRPS2-RELATED CONDITION
Parent terms: is a autosomal recessive disease; is a combined oxidative phosphorylation deficiency
